Cell type: Astrocyte, Superior frontal gyrus
Species: Homo sapiens
Database: CellMarker 2.0
Cell Ontology: CL:0000127
Papers: Molecular characterization of selectively vulnerable neurons in Alzheimer's disease. Nature neuroscience 2021 (PMID 33432193)
Tissue: Superior frontal gyrus
Condition: normal

Marker genes (13):
- PTN (pleiotrophin): experiment (PMID 33432193)
- GLUL (glutamate-ammonia ligase): experiment (PMID 33432193)
- CADM2 (cell adhesion molecule 2): experiment (PMID 33432193)
- GPC5 (glypican 5): experiment (PMID 33432193)
- NRXN1 (neurexin 1): experiment (PMID 33432193)
- TNC (tenascin C): experiment (PMID 33432193)
- CD44 (CD44 molecule (IN blood group)): experiment (PMID 33432193)
- GFAP (glial fibrillary acidic protein): experiment (PMID 33432193)
- SLC1A2 (solute carrier family 1 member 2): experiment (PMID 33432193)
- SLC1A3 (solute carrier family 1 member 3): experiment (PMID 33432193)
- HSPB1 (heat shock protein family B (small) member 1): experiment (PMID 33432193)
- AQP4 (aquaporin 4): experiment (PMID 33432193)
- HSP90AA1 (heat shock protein 90 alpha family class A member 1): experiment (PMID 33432193)
